Organism: Mus musculus
Source: Alliance of Genome Resources curated wild-type expression
Aspect: anatomical structure

Genes expressed here (421):
- Runx1: (TS28, RNA in situ) PMID:7647375
- Gna13: (TS28, RT-PCR) PMID:9305907
- Grb10 (growth factor receptor bound protein 10): (TS28, immunohistochemistry) PMID:19833122; (TS28, RT-PCR) PMID:19833122
- Cd55: (TS28, immunohistochemistry) PMID:14670299
- Ly6a: (TS28, RNA in situ) PMID:11139227
- Fgl2: (TS28, immunohistochemistry) PMID:14742694
- Dnmt1: (TS28, immunohistochemistry) PMID:8896980
- Sgk1: (TS28, RNA in situ) PMID:11335130
- Ghr: (TS28, RT-PCR) PMID:20660068
- Hnf1b: (TS28, RNase protection) PMID:1673925
- Dlk1: (TS28, northern) PMID:20610486
- S100a6: (TS28, RNA in situ) PMID:9716552; (TS28, northern) PMID:9716552; 1 more
- Prl2c2 (prolactin family 2, subfamily c, member 2): (TS28, RNA in situ) PMID:25446274; (TS28, northern) PMID:9808778
- Klk1b9: (TS28, RT-PCR) PMID:10456837
- Tcf15: (TS28, RT-PCR) PMID:23395635
- Fst (follistatin): (TS28, RNA in situ) PMID:7600958; (TS28, RNA in situ) PMID:7821227
- Atoh8: (TS28, RT-PCR) PMID:30301918; (TS28, RNA in situ) PMID:30301918
- Sfrp5: (TS28, RT-PCR) PMID:25940376
- Kitl: (TS28, RNA in situ) PMID:1811937
- Il11ra2: (TS28, RNA in situ) PMID:7813775
- 1600012P17Rik (RIKEN cDNA 1600012P17 gene): (TS28, RNA in situ) PMID:35486179
- Tead3: (TS28, RNA in situ) PMID:9169843; (TS28, RNA in situ) PMID:9671946
- Lama2 (laminin, alpha 2): (TS28, immunohistochemistry) PMID:15895400
- Lamc2: (TS28, immunohistochemistry) PMID:15895400
- Tgfb2 (transforming growth factor, beta 2): (TS28, RNA in situ) PMID:7687212; (TS28, RNA in situ) PMID:1373953; 2 more
- Pdgfrb: (TS28, immunohistochemistry) PMID:7588258; (TS28, RNase protection) PMID:2155144; 1 more
- Ctcf: (TS28, immunohistochemistry) PMID:25918552
- Ptbp1: (TS28, immunohistochemistry) PMID:21423341; (TS28, knock-in reporter) PMID:21423341
- Col6a3: (TS28, immunohistochemistry) PMID:8806434
- H1f0: (TS28, immunohistochemistry) PMID:28766996
- Prl8a2: (TS28, immunohistochemistry) PMID:17177860; (TS28, RT-PCR) PMID:30301918; 3 more
- Col4a1: (TS28, RNA in situ) PMID:15895400; (TS28, immunohistochemistry) PMID:15895400
- Nfkb2: (TS28, immunohistochemistry) PMID:10402669; (TS28, RNA in situ) PMID:10402669
- Aldh1a1: (TS28, western) PMID:26124079
- Ptges: (TS28, immunohistochemistry) PMID:12080039; (TS28, RNA in situ) PMID:12080039
- Pdgfra: (TS28, RNase protection) PMID:2155144; (TS28, RNA in situ) PMID:7588258; 1 more
- Timp3: (TS28, RNA in situ) PMID:7626795; (TS28, RNA in situ) PMID:10090151; 3 more
- Trp53: (TS28, immunohistochemistry) PMID:26031240
- Hnrnpl: (TS28, immunohistochemistry) PMID:37148985
- Ptgs2: (TS28, RNA in situ) PMID:31772225
- Bmp6: (TS28, northern) PMID:2734307
- Nid1: (TS28, RNA in situ) PMID:8286607; (TS28, immunohistochemistry) PMID:15895400; 1 more
- Cd2ap: (TS28, immunohistochemistry) PMID:18177421
- Tet3: (TS28, RNA in situ) PMID:29108636
- Blvra (biliverdin reductase A): (TS28, immunohistochemistry) PMID:15081633
- Smad4: (TS28, RT-PCR) PMID:10030593
- Pcsk6: (TS28, RNA in situ) PMID:8698813; (TS28, RNA in situ) PMID:9291583
- Pls1: (TS28, immunohistochemistry) PMID:2686960
- Notch2: (TS28, RNA in situ) PMID:23665443
- Ccn5: (TS28, immunohistochemistry) PMID:22926930
- Egfl7: (TS28, immunohistochemistry) PMID:24751645; (TS28, RNA in situ) PMID:14592969; 1 more
- Pls3: (TS28, immunohistochemistry) PMID:2686960
- Tfdp1: (TS28, RNA in situ) PMID:9000141
- Cebpb: (TS28, RNA in situ) PMID:18448564
- Bmp1: (TS28, RNA in situ) PMID:7798260; (TS28, RNA in situ) PMID:8174772
- Gpx4: (TS28, RNA in situ) PMID:16458079; (TS28, immunohistochemistry) PMID:12745070
- Limk1: (TS28, RNA in situ) PMID:8541208
- Sulf1: (TS28, RNA in situ) PMID:17116694
- Adgre1: (TS28, immunohistochemistry) PMID:8182339; (TS28, immunohistochemistry) PMID:29108636
- Il27ra: (TS28, RT-PCR) PMID:12646495
- Lamb2: (TS28, immunohistochemistry) PMID:15895400
- Isg15: (TS28, immunohistochemistry) PMID:25505199
- Pkd2: (TS28, immunohistochemistry) PMID:10409293; (TS28, RNA in situ) PMID:10781953
- Ascl2: (TS28, RT-PCR) PMID:9584186
- Mmp15: (TS28, RNA in situ) PMID:29911998
- Traf7: (TS28, RNA in situ) PMID:42093611
- Fasl (Fas ligand): (TS28, immunohistochemistry) PMID:9126971; (TS28, western) PMID:11922619
- Rprd2: (TS28, RNA in situ) PMID:42093611
- Epor: (TS28, immunohistochemistry); (TS28, RT-PCR) PMID:15008895; 1 more
- Dnmt3b: (TS28, northern) PMID:12801642
- Srf: (TS28, immunohistochemistry) PMID:17576768
- Slc27a4: (TS28, RT-PCR) PMID:25122651
- Fbxl12: (TS28, RT-PCR) PMID:26124079; (TS28, western) PMID:26124079
- Crip2: (TS28, RNA in situ) PMID:12128222
- Clu: (TS28, RNA in situ) PMID:8354695
- Mir465: (TS28, RNA in situ) PMID:35677715
- Aldh3a2: (TS28, western) PMID:26124079
- Ahnak: (TS28, immunohistochemistry) PMID:14516657; (TS28, RNA in situ) PMID:11284963
- Mapk14: (TS28, immunohistochemistry) PMID:10973481
- Mas1: (TS28, RNA in situ) PMID:25249154
- Kctd5 (potassium channel tetramerisation domain containing 5): (TS28, RNA in situ) PMID:42093611
- Nek7: (TS28, RNA in situ) PMID:11744387
- Lrp1: (TS28, RNA in situ) PMID:7514554; (TS28, RNA in situ) PMID:8798151
- Cdh5 (cadherin 5): (TS28, RNA in situ) PMID:8555485
- Stra6: (TS28, RNA in situ) PMID:10727869
- Mki67: (TS28, immunohistochemistry) PMID:30301918
- Bsg: (TS28, immunohistochemistry) PMID:9559645
- Lrpap1 (low density lipoprotein receptor-related protein associated protein 1): (TS28, RNA in situ) PMID:7514554
- Urm1: (TS28, RNA in situ) PMID:42093611
- Fn1: (TS28, immunohistochemistry) PMID:8937746
- Fabp4: (TS28, RT-PCR) PMID:25122651; (TS28, western) PMID:25122651; 1 more
- Tead1: (TS28, RNA in situ) PMID:9169843; (TS28, RNA in situ) PMID:8702974
- Mbnl1: (TS28, northern) PMID:12915312
- Ebi3: (TS28, RT-PCR) PMID:12646495
- Corin: (TS28, RNA in situ) PMID:10329693
- Pdgfrl: (TS28, RT-PCR) PMID:20660068
- Krt8: (TS28, immunohistochemistry) PMID:22016186
- Ccn1: (TS28, RNA in situ) PMID:1419914
- Bex4: (TS28, RT-PCR) PMID:25940376
- Mmp2 (matrix metallopeptidase 2): (TS28, RNA in situ) PMID:10090151
- Lamc1: (TS28, RNA in situ) PMID:8286607; (TS28, immunohistochemistry) PMID:15895400; 1 more
- Psap: (TS28, RNA in situ) PMID:7992842
- Tec: (TS28, RNA in situ) PMID:9419413
- Tead4: (TS28, RNA in situ) PMID:9671946; (TS28, RNA in situ) PMID:8702974; 1 more
- Hoxc9: (TS28, RNA in situ) PMID:10903530
- Klk1b5: (TS28, RT-PCR) PMID:25940376
- Timp1: (TS28, RT-PCR) PMID:11988080; (TS28, RNA in situ) PMID:10090151
- Dag1: (TS28, immunohistochemistry) PMID:9175728; (TS28, immunohistochemistry) PMID:15383666; 2 more
- Usp2: (TS28, immunohistochemistry) PMID:14686789
- Mbnl3: (TS28, northern) PMID:12915312
- Pdgfa: (TS28, RNase protection) PMID:2155144; (TS28, immunohistochemistry) PMID:7588258; 1 more
- Pcp4: (TS28, RT-PCR) PMID:25940376
- Efnb1: (TS28, RNA in situ) PMID:10727869
- Plvap: (TS28, immunohistochemistry) PMID:21119013
- Acvr2b: (TS28, RNA in situ) PMID:7748787; (TS28, northern) PMID:7748787
- Igfbp1: (TS28, RT-PCR) PMID:30301918
- Pcdh12: (TS28, RT-PCR) PMID:26124079; (TS28, RT-PCR) PMID:30301918
- Gapdh: (TS28, immunohistochemistry) PMID:28864008
- Tgfa: (TS28, northern) PMID:8877107
- Tgfbi: (TS28, RNA in situ) PMID:15907457
- Lama1: (TS28, immunohistochemistry) PMID:10639489; (TS28, immunohistochemistry) PMID:15895400; 3 more
- Hsd17b7: (TS28, RNA in situ) PMID:10650959
- Dkk2: (TS28, RNA in situ) PMID:10495270
- Prnp: (TS28, RNA in situ) PMID:1353438
- S100a4: (TS28, RNA in situ) PMID:7615639
- Grn: (TS28, immunohistochemistry) PMID:32945448; (TS28, RNA in situ) PMID:12889069
- Ptbp2: (TS28, immunohistochemistry) PMID:21423341
- Timp2: (TS28, RT-PCR) PMID:11988080; (TS28, RNA in situ) PMID:10090151; 2 more
- Yy1: (TS28, immunohistochemistry) PMID:28682643
- Musk: (TS28, RNA in situ) PMID:8892231
- Wt1: (TS28, immunohistochemistry) PMID:37509073; (TS28, RNA in situ) PMID:8117616
- Pam16: (TS28, immunohistochemistry) PMID:12704206
- Bmpr1a (bone morphogenetic protein receptor, type 1A): (TS28, RNA in situ) PMID:7750489
- Aldh3a1: (TS28, western) PMID:26124079
- Prf1: (TS28, RT-PCR) PMID:30301918
- Id1: (TS28, RNA in situ) PMID:8989524
- Tipin: (TS28, RNA in situ) PMID:12875843
- Adamts5: (TS28, RNA in situ) PMID:10464288
- Klk8: (TS28, RNA in situ) PMID:9487112
- Slc7a5: (TS28, RNA in situ) PMID:19193433; (TS28, RT-PCR) PMID:19193433
- Insr: (TS28, RT-PCR) PMID:1701096
- Pcdh1: (TS28, RNA in situ) PMID:18729229
- Wdr83 (WD repeat domain containing 83): (TS28, immunohistochemistry) PMID:37509073
- Lcp1: (TS28, immunohistochemistry) PMID:2686960
- Spp1: (TS28, immunohistochemistry) PMID:40544540; (TS28, RNA in situ) PMID:3339096
- Kdr: (TS28, northern) PMID:7490564; (TS28, RNA in situ) PMID:7681362; 5 more
- Bmp2: (TS28, RNA in situ) PMID:2226202; (TS28, RT-PCR) PMID:18769073; 2 more
- Hectd1: (TS28, knock-in reporter) PMID:31301385
- Tcp1: (TS28, northern) PMID:1383093
- Atp1a1: (TS28, RNA in situ) PMID:8203495
- Notch1: (TS28, RNA in situ) PMID:1425352
- Il4: (TS28, RT-PCR) PMID:8626013
- Prl3c1: (TS28, RT-PCR) PMID:30301918; (TS28, RNA in situ) PMID:18662396; 1 more
- Lama3: (TS28, immunohistochemistry) PMID:15895400
- Plaur: (TS28, RNA in situ) PMID:8798151
- Vbp1: (TS28, RNA in situ) PMID:9931330
- Fabp3 (fatty acid binding protein 3, muscle and heart): (TS28, western) PMID:25122651; (TS28, RT-PCR) PMID:25122651
- Lgals3: (TS28, RNA in situ) PMID:7655085
- Tbp (TATA box binding protein): (TS28, RT-PCR) PMID:8626013
- Klrg1: (TS28, RT-PCR) PMID:30301918
- Alg3: (TS28, RNA in situ) PMID:42093611
- Slc13a4: (TS28, RT-PCR) PMID:25940376
- Pgr: (TS28, RT-PCR) PMID:7476982
- Abcg2: (TS28, RNA in situ) PMID:14697368
- S100a8: (TS28, RT-PCR) PMID:22016186; (TS28, RNA in situ) PMID:22016186; 2 more
- Sart3: (TS28, immunohistochemistry) PMID:28436127
- Ccnd3: (TS28, RT-PCR) PMID:30301918
- Xpr1: (TS28, RNA in situ) PMID:31498925
- Scarb1: (TS28, immunohistochemistry) PMID:9548583
- Tgfbr1: (TS28, immunohistochemistry) PMID:9879710; (TS28, RT-PCR) PMID:10030593
- Uchl1: (TS28, immunohistochemistry) PMID:14562616
- Prrx2: (TS28, RNA in situ) PMID:7683282; (TS28, RNA in situ) PMID:7577675
- Fosl1: (TS28, RNA in situ) PMID:7700631
- Tmed2: (TS28, RT-PCR) PMID:20178780; (TS28, RNA in situ) PMID:20178780
- Grb2: (TS28, RNA in situ) PMID:7689150
- Ets1: (TS28, RNA in situ) PMID:8179996
- Fabp5: (TS28, RT-PCR) PMID:25122651; (TS28, immunohistochemistry) PMID:25122651; 1 more
- Crim1: (TS28, knock-in reporter) PMID:22225908
- Cst7 (cystatin F (leukocystatin)): (TS28, immunohistochemistry) PMID:20093401
- Hmox1: (TS28, immunohistochemistry) PMID:15081633; (TS28, northern) PMID:15081633
- Hsp90ab1: (TS28, RNA in situ) PMID:10654595
- Prrx1: (TS28, RNA in situ) PMID:7577675
- Ell (elongation factor RNA polymerase II): (TS28, RNA in situ) PMID:9037066
- Lmna: (TS28, immunohistochemistry) PMID:2680424
- Pecam1: (TS28, RT-PCR) PMID:30301918; (TS28, immunohistochemistry) PMID:37509073; 4 more
- Id2: (TS28, RNA in situ) PMID:8989524
- Ric8a: (TS28, immunohistochemistry) PMID:21069829
- Bmp4: (TS28, RT-PCR) PMID:9303341; (TS28, RNA in situ) PMID:1893873
- Tnfrsf12a: (TS28, RNA in situ) PMID:10551889; (TS28, northern) PMID:10551889
- Mmrn2: (TS28, RNA in situ) PMID:14996434
- Hsp90aa1: (TS28, RNA in situ) PMID:10654595
- Bcl2l14: (TS28, immunohistochemistry) PMID:26031240
- Flt1: (TS28, northern) PMID:7490564; (TS28, RNA in situ) PMID:8573716
- Hoxa1: (TS28, northern) PMID:2511439
- Gtf2ird1: (TS28, immunohistochemistry) PMID:28746876
- Cpe: (TS28, immunohistochemistry) PMID:17177860; (TS28, RNA in situ) PMID:17177860
- Tead2: (TS28, RNA in situ) PMID:9169843; (TS28, RNA in situ) PMID:8702974
- Cdon: (TS28, RNA in situ) PMID:10974670
- Actb: (TS28, RNA in situ) PMID:22016186
- Col6a2: (TS28, immunohistochemistry) PMID:8806434
- Cdkn1b (cyclin dependent kinase inhibitor 1B): (TS28, immunohistochemistry) PMID:15664414; (TS28, immunohistochemistry) PMID:26031240
- Itga6: (TS28, immunohistochemistry) PMID:7583004; (TS28, RNA in situ) PMID:8573717
- Rgs14: (TS28, immunohistochemistry) PMID:16145674
- Selenop: (TS28, RNA in situ) PMID:18956332
- Rgs12: (TS28, immunohistochemistry) PMID:16145674
- Lama4: (TS28, immunohistochemistry) PMID:15895400
- Il27: (TS28, RT-PCR) PMID:12646495
- Mt1: (TS28, RNA in situ) PMID:2612380; (TS28, northern) PMID:2612380; 1 more
- Crh: (TS28, immunohistochemistry) PMID:34350170
- Met: (TS28, RNA in situ) PMID:33455972
- Plau: (TS28, RNA in situ) PMID:7743938; (TS28, RNA in situ) PMID:8179996; 2 more
- Dio3: (TS28, RT-PCR) PMID:25940376
- Vwf: (TS28, immunohistochemistry) PMID:1936575; (TS28, immunohistochemistry) PMID:8179996; 4 more
- Mxd3: (TS28, RNA in situ) PMID:9519870
- Casp3 (caspase 3): (TS28, western) PMID:11922619
- Usb1 (U6 snRNA biogenesis 1): (TS28, RNA in situ) PMID:42093611
- Klk1b21: (TS28, RT-PCR) PMID:10456837
- Elk3: (TS28, RNA in situ) PMID:11287193
- Gba1: (TS28, RNA in situ) PMID:11749048
- Fas (Fas cell surface death receptor): (TS28, western) PMID:11922619
- Nid2: (TS28, RNA in situ) PMID:15895400; (TS28, immunohistochemistry) PMID:15895400
- Eomes: (TS28, RT-PCR) PMID:26124079
- Igf2: (TS28, RT-PCR) PMID:1701096; (TS28, RT-PCR) PMID:19833122
- Myc: (TS28, RNA in situ) PMID:9519870
- Hoxa10: (TS28, RNA in situ) PMID:7700356
- Slc2a1: (TS28, northern) PMID:8905482
- Qpct (glutaminyl-peptide cyclotransferase (glutaminyl cyclase)): (TS28, immunohistochemistry) PMID:26447138
- Tle5: (TS28, RNA in situ) PMID:8369224
- Tgfb1: (TS28, immunohistochemistry) PMID:9724050; (TS28, northern) PMID:7980597; 3 more
- Psg18: (TS28, RNA in situ) PMID:12482980
- Mxd1: (TS28, RNA in situ) PMID:9519870
- Dlc1: (TS28, RNA in situ) PMID:15710412
- Cryab: (TS28, RNA in situ) PMID:8989522
- Cpd: (TS28, RNA in situ) PMID:17177860; (TS28, immunohistochemistry) PMID:17177860
- Gata6 (GATA binding protein 6): (TS28, immunohistochemistry) PMID:14516673
- Gtf2i: (TS28, immunohistochemistry) PMID:14678824
- Slc27a1: (TS28, RT-PCR) PMID:25122651
- Rtl1: (TS28, northern) PMID:20610486
- Klf4: (TS28, northern) PMID:12845703
- Mgat1: (TS28, RNA in situ) PMID:8563140
- Mir465d (microRNA 465d): (TS28, RNA in situ) PMID:35677715
- Vip: (TS28, RT-PCR) PMID:9927324; (TS28, immunohistochemistry) PMID:9927324
- Id3: (TS28, RNA in situ) PMID:8989524
- Akt1: (TS28, immunohistochemistry) PMID:12783884
- Nf2: (TS28, RNA in situ) PMID:16894610; (TS28, immunohistochemistry) PMID:8930405
- Mcl1: (TS28, RNA in situ) PMID:10640272
- Zfr (zinc finger RNA binding protein): (TS28, immunohistochemistry) PMID:11283266
- Esam: (TS28, RNA in situ) PMID:11279107
- Ddr1: (TS28, immunohistochemistry) PMID:11283268
- Cd34: (TS28, RNA in situ) PMID:7538181
- Plac9: (TS28, northern) PMID:12758124
- Prl3d1 (prolactin family 3, subfamily d, member 1): (TS28, RT-PCR) PMID:26124079
- Klk1: (TS28, RT-PCR) PMID:10456837
- Ceacam10: (TS28, RNA in situ) PMID:12482980
- Ldlr: (TS28, immunohistochemistry) PMID:1423604
- Srgn: (TS28, immunohistochemistry) PMID:11369593; (TS28, northern) PMID:11369593; 1 more
- Bmp7: (TS28, RT-PCR) PMID:9303341; (TS28, RNA in situ) PMID:9876182
- Serpine1 (serine (or cysteine) peptidase inhibitor, clade E, member 1): (TS28, immunohistochemistry) PMID:8798151; (TS28, RNA in situ) PMID:8798151
- Ada: (TS28, immunohistochemistry) PMID:9272950
- Per1 (period circadian clock 1): (TS28, immunohistochemistry) PMID:35149920
- Lox: (TS28, RNA in situ) PMID:29911998
- Gcn1: (TS28, RNA in situ) PMID:42093611
- Prdm1: (TS28, immunohistochemistry) PMID:22987638
- Ly96: (TS28, northern) PMID:10891475
- Trim24: (TS28, RNA in situ) PMID:10525195
- Pcsk5: (TS28, RNA in situ) PMID:8698813
- Bcl3: (TS28, RNA in situ) PMID:10402669
- Meg3 (maternally expressed 3): (TS28, northern) PMID:20610486
- Chp1: (TS28, RNA in situ) PMID:42093611
- Rian: (TS28, northern) PMID:20610486
- Srsf2: (TS28, northern) PMID:11101696; (TS28, RT-PCR) PMID:11101696
- Stab1: (TS28, RNA in situ) PMID:15907457
- Timp4: (TS28, RT-PCR) PMID:11988080
- Htra4: (TS28, immunohistochemistry) PMID:26353049
- Dnajc2: (TS28, immunohistochemistry) PMID:31230751
- Stt3b: (TS28, RNA in situ) PMID:42093611; (TS28, RNA in situ)
- Zmym2: (TS28, RNA in situ) PMID:42093611
- Sgpl1: (TS28, immunohistochemistry) PMID:23041657
- Lrp2: (TS28, immunohistochemistry) PMID:14983511
- Ptpra: (TS28, RNA in situ) PMID:8887319; (TS28, immunohistochemistry) PMID:8887319
- Adam12: (TS28, RT-PCR) PMID:20660068
- Sparc: (TS28, RNA in situ) PMID:2440898; (TS28, immunohistochemistry) PMID:40544540
- Mmp9: (TS28, RT-PCR) PMID:30301918
- Ptgs1: (TS28, RNA in situ) PMID:31772225; (TS28, RNA in situ) PMID:9751758
- Tie1: (TS28, RNA in situ) PMID:7647376
- Tgfbr3: (TS28, RT-PCR) PMID:9921650
- Meis2: (TS28, RNA in situ) PMID:10727869
- Bltp2: (TS28, RNA in situ) PMID:42093611; (TS28, RNA in situ)
- Fabp7 (fatty acid binding protein 7, brain): (TS28, immunohistochemistry) PMID:25122651
- Bax (BCL2-associated X protein): (TS28, immunohistochemistry) PMID:26031240
- Serpine2: (TS28, RNA in situ) PMID:8306878
- Cnn1: (TS28, RT-PCR) PMID:25940376
- Pth1r: (TS28, immunohistochemistry) PMID:10330492
- Tpbpa: (TS28, RNA in situ) PMID:25446274; (TS28, RNA in situ) PMID:3215514; 4 more
- Cited2: (TS28, knock-in reporter) PMID:16579983
- Nek6: (TS28, RNA in situ) PMID:11744387
- Mmp11: (TS28, RNA in situ) PMID:10090151; (TS28, RNA in situ) PMID:7743938
- Smarca4: (TS28, immunohistochemistry) PMID:27185875
- Calb1: (TS28, immunohistochemistry) PMID:22407925
- Cst3: (TS28, immunohistochemistry) PMID:20093401
- Emilin2: (TS28, RNA in situ) PMID:14996434
- Stc1: (TS28, immunohistochemistry) PMID:11306181
- Itga2: (TS28, immunohistochemistry) PMID:7521231; (TS28, RNA in situ) PMID:7521231
- Tnfrsf11b: (TS28, RT-PCR) PMID:9714833
- Tgds: (TS28, RNA in situ) PMID:42093611
- Nsdhl (NAD(P) dependent steroid dehydrogenase-like): (TS28, immunohistochemistry) PMID:19631568
- Cd36 (CD36 molecule): (TS28, RT-PCR) PMID:25122651
- Des: (TS28, immunohistochemistry) PMID:21119013; (TS28, immunohistochemistry) PMID:30301918; 1 more
- Atp1b1: (TS28, RNA in situ) PMID:42093611
- Gjb2: (TS28, immunohistochemistry) PMID:17961533; (TS28, nuclease S1) PMID:2060697
- Col6a1: (TS28, immunohistochemistry) PMID:8806434
- Tsc22d1: (TS28, RNA in situ) PMID:10473130
- Itga4: (TS28, immunohistochemistry) PMID:7526952
- Epo: (TS28, immunohistochemistry)
- Slc2a3: (TS28, northern) PMID:8905482; (TS28, RNA in situ) PMID:1289053
- Mxd4: (TS28, RNA in situ) PMID:9519870
- Acvr2a: (TS28, RNA in situ) PMID:7748787; (TS28, northern) PMID:7748787
- Dkk1: (TS28, RNA in situ) PMID:10495270; (TS28, immunohistochemistry) PMID:18068158
- Ggt1 (gamma-glutamyltransferase 1): (TS28, immunohistochemistry) PMID:7641802
- Mmp14: (TS28, RNA in situ) PMID:9325265
- Thbd: (TS28, immunohistochemistry) PMID:12195698; (TS28, immunohistochemistry) PMID:9548583; 1 more
- Cyp51: (TS28, immunohistochemistry) PMID:19007561
- Bap1: (TS28, immunohistochemistry) PMID:34170818
- Cdo1: (TS28, RNA in situ) PMID:26119969
- Il23a: (TS28, RT-PCR) PMID:12646495
- Lrrc32: (TS28, RNA in situ) PMID:8840187
- Mxi1 (MAX interactor 1, dimerization protein): (TS28, RNA in situ) PMID:9519870
- Hmgb1: (TS28, RNA in situ) PMID:8180479; (TS28, northern) PMID:8180479
- Tek: (TS28, RNA in situ) PMID:8798151; (TS28, RNA in situ) PMID:1630810
- Fgfr1: (TS28, RNA in situ) PMID:1321062
- Cdh3: (TS28, western) PMID:3539943; (TS28, immunohistochemistry) PMID:3539943
- Mfap2: (TS28, RNA in situ) PMID:8262979
- Mbtps1 (membrane-bound transcription factor peptidase, site 1): (TS28, RNA in situ) PMID:25652402
- Pthlh (parathyroid hormone-like peptide): (TS28, RNA in situ) PMID:8840192
- Tal1 (T cell acute lymphocytic leukemia 1): (TS28, immunohistochemistry) PMID:8118024
- Ifngr1: (TS28, immunohistochemistry) PMID:8182339; (TS28, RNA in situ) PMID:8182339
- Lama5: (TS28, immunohistochemistry) PMID:15895400
- Emp2: (TS28, immunohistochemistry) PMID:16487956
- Igfbp4 (insulin-like growth factor binding protein 4): (TS28, RT-PCR) PMID:30301918
- Cdkn1c: (TS28, RNA in situ) PMID:21238448; (TS28, immunohistochemistry) PMID:11677056; 1 more
- S100a9: (TS28, RNA in situ) PMID:22016186; (TS28, RT-PCR) PMID:22016186
- Slc38a4: (TS28, RT-PCR) PMID:19833122
- Bmpr2: (TS28, RNA in situ) PMID:9303341
- Tet2: (TS28, RNA in situ) PMID:29108636
- Esr1: (TS28, RNA in situ) PMID:10330493
- Lifr: (TS28, RNA in situ) PMID:8843390; (TS28, northern) PMID:8843390; 1 more
- Igf1r (insulin-like growth factor I receptor): (TS28, RT-PCR) PMID:1701096
- Gna12: (TS28, RT-PCR) PMID:9305907
- Adam8: (TS28, RNA in situ) PMID:15580619; (TS28, knock-in reporter) PMID:15580619; 1 more
- Hnf1a (HNF1 homeobox A): (TS28, RNase protection) PMID:1673925
- Cyp26a1: (TS28, RT-PCR) PMID:9228041; (TS28, RNA in situ) PMID:10354487
- Ccn2: (TS28, immunohistochemistry) PMID:10595311; (TS28, RNA in situ) PMID:15376321
- Pdgfb (platelet derived growth factor subunit B): (TS28, RNase protection) PMID:2155144; (TS28, RNA in situ) PMID:7588258; 1 more
- Adnp: (TS28, RT-PCR) PMID:12388989; (TS28, immunohistochemistry) PMID:12388989
- Commd7 (COMM domain containing 7): (TS28, northern) PMID:12801642
- Fosl2: (TS28, RNA in situ) PMID:7700631
- Ptprc: (TS28, immunohistochemistry) PMID:8182339
- Cecr2: (TS28, RT-PCR) PMID:33354716
- Il6st: (TS28, RNA in situ) PMID:8843390
- Mt4: (TS28, northern) PMID:8720110
- Pkd1: (TS28, RNA in situ) PMID:10781953; (TS28, RNA in situ) PMID:10213389
- Tfpi2: (TS28, RT-PCR) PMID:29763474
- Wnt5a: (TS28, RNA in situ) PMID:2279700
- Vegfa (vascular endothelial growth factor A): (TS28, RNA in situ) PMID:7647376; (TS28, RNA in situ) PMID:8573716; 5 more
- Rtcb (RNA 2',3'-cyclic phosphate and 5'-OH ligase): (TS28, immunohistochemistry) PMID:41524728
- Slc30a9: (TS28, RNA in situ) PMID:42093611
- Ifi202b: (TS28, RT-PCR) PMID:20660068; (TS28, western) PMID:20660068
- Gja1: (TS28, RT-PCR) PMID:30301918; (TS28, nuclease S1) PMID:2060697; 4 more
- Fgf2 (fibroblast growth factor 2): (TS28, immunohistochemistry) PMID:7734143
- Inhba: (TS28, northern) PMID:1373953; (TS28, immunohistochemistry) PMID:17071781; 4 more
- Postn: (TS28, RNA in situ) PMID:15907457
- Fau: (TS28, immunohistochemistry) PMID:26031240
- Il18: (TS28, immunohistochemistry) PMID:12646495
- Pcsk1: (TS28, immunohistochemistry) PMID:15018810
- Mt3: (TS28, northern) PMID:8720110
- Arpc1a: (TS28, RNA in situ) PMID:42093611; (TS28, RNA in situ)
- Gcm1: (TS28, RT-PCR) PMID:30301918
- Hand2: (TS28, RT-PCR) PMID:30301918; (TS28, RNA in situ) PMID:8533092; 1 more
- Tgfbr2 (transforming growth factor, beta receptor II): (TS28, RNA in situ) PMID:8541216; (TS28, RT-PCR) PMID:9921650; 2 more
- Tnf: (TS28, immunohistochemistry) PMID:26031240; (TS28, RNA in situ) PMID:21153132
- Odc1: (TS28, western) PMID:18583422; (TS28, RT-PCR) PMID:18583422
- Procr: (TS28, immunohistochemistry) PMID:12195698; (TS28, northern) PMID:12195698
- Ampd3: (TS28, RT-PCR) PMID:29763474
- Tspyl2: (TS28, immunohistochemistry) PMID:12619135
- Vegfd: (TS28, RNA in situ) PMID:9622638
- Mirg (miRNA containing gene): (TS28, northern) PMID:20610486
- Smad2: (TS28, RT-PCR) PMID:10030593
- Gzma: (TS28, RT-PCR) PMID:30301918
- Prss28: (TS28, northern) PMID:11425330
- Sulf2: (TS28, RNA in situ) PMID:17116694
- Plac1: (TS28, RNA in situ) PMID:29055961
- Tfap2c: (TS28, RNA in situ) PMID:10727869; (TS28, RNA in situ) PMID:8808408
- Hgf: (TS28, RNA in situ) PMID:33455972
- Gjb3: (TS28, RT-PCR) PMID:26124079
- Ceacam1: (TS28, RNA in situ) PMID:8896983
- Got2: (TS28, RNA in situ) PMID:42093611; (TS28, RT-PCR) PMID:25122651
- Erv3: (TS28, RT-PCR) PMID:25940376
- Sult1e1: (TS28, immunohistochemistry) PMID:15685171; (TS28, RNA in situ) PMID:15685171
- Prl6a1: (TS28, RNA in situ) PMID:18662396; (TS28, RNA in situ) PMID:9389542; 1 more
- Lif: (TS28, RNase protection) PMID:7689430
- Lrrk2: (TS28, RNA in situ) PMID:23675505
- Kremen1: (TS28, immunohistochemistry) PMID:18068158
- Mapk1: (TS28, western) PMID:18583422
- Lamb1 (laminin B1): (TS28, immunohistochemistry) PMID:8872465; (TS28, immunohistochemistry) PMID:15895400; 2 more
- Mbnl2: (TS28, northern) PMID:12915312
- Sos2: (TS28, immunohistochemistry) PMID:10675333
- Htra3: (TS28, RNA in situ) PMID:25446274
- Bcl2: (TS28, western) PMID:11922619
- Cnbp: (TS28, RNA in situ)
- Hand1: (TS28, RT-PCR) PMID:30301918
- Adm: (TS28, immunohistochemistry) PMID:9724050; (TS28, immunohistochemistry) PMID:9808778; 2 more
- Ostf1: (TS28, knock-in reporter) PMID:28936620
- Gpx3: (TS28, RNA in situ) PMID:21948268; (TS28, RNA in situ) PMID:9508085; 1 more
- Cd3e (CD3 antigen, epsilon polypeptide): (TS28, immunohistochemistry) PMID:9927324
- Kit: (TS28, RNA in situ) PMID:1699718; (TS28, RNA in situ) PMID:1811937
- Emilin1: (TS28, RNA in situ) PMID:12475644
- Adgra1: (TS28, RT-PCR) PMID:20660068
- Inhbb: (TS28, immunohistochemistry) PMID:17071781; (TS28, RNA in situ) PMID:7821227; 2 more
- Hspg2: (TS28, RNA in situ) PMID:15895400; (TS28, immunohistochemistry) PMID:15895400; 1 more
- Fgf4: (TS28, RT-PCR) PMID:9046041
- Cr1l: (TS28, immunohistochemistry) PMID:10642554

Further genes annotated to more specific terms (8):
- Lta (lymphotoxin A)
- Olr1 (oxidized low density lipoprotein (lectin-like) receptor 1)
- Ltb (lymphotoxin B)
- Oprk1 (opioid receptor, kappa 1)
- Htra1 (HtrA serine peptidase 1)
- Penk (preproenkephalin)
- Serpinb2 (serine (or cysteine) peptidase inhibitor, clade B, member 2)
- Ltbr (lymphotoxin B receptor)

Structure: decidua
Identifier: EMAPA:35269
Parent terms: part of placenta
Child terms with annotated genes: decidua basalis (36); decidua capsularis (23)
